Set: early endosome
Species: Homo sapiens
Database: Harmonizome dataset GO Cellular Component Annotations 2015
Description: A membrane-bounded organelle that receives incoming material from primary endocytic vesicles that have been generated by clathrin-dependent and clathrin-independent endocytosis; vesicles fuse with the early endosome to deliver cargo for sorting into recycling or degradation pathways. (Gene Ontology, GO_0005769)
Link: http://amigo.geneontology.org/amigo/term/GO:0005769
Set type: cellular component

Genes (185):
ABCB9, ACKR1, ACKR2, ACKR3, ACKR4, ADRB1, ALS2, ANKFY1, ANKRD13B, ANKRD27, ANXA2, AOC3, AP1AR, APOA1, APOA2, APOB, APOC2, APOC3, APOE, AQP2, ARF6, ATP11A, ATP11B, ATP6V0D1, ATP6V0D2,
ATP9A, C1orf210, CCDC154, CCDC93, CD1E, CD4, CFTR, CHMP1A, CLCN3, CLN3, CNTNAP2, COMMD1, CORO1A, CTNS, CXCR4, CYTIP, DERL1, DERL2, DIAPH2, DNER, DYSF, ECPAS, EEA1, ENTR1, EPHA3,
EQTN, F2R, F2RL1, FGD5, FKBP15, GJA1, GPER1, GRIPAP1, HFE, HGS, HSPD1, KCNQ1, KDR, KIAA0319, KIF16B, KIFC1, LDLR, LDLRAP1, LIPG, LMTK2, LRP6, MAP2K1, MAP2K2, MAPK1, MAPK3,
MGRN1, MIB2, MICALL1, MLC1, MMGT1, MVB12B, MYO1B, MYO5A, NF2, NIPA1, NIPA2, NISCH, NOX1, NRP1, NTRK1, NUMB, OCRL, PACSIN2, PARM1, PCSK9, PHETA1, PHETA2, PRDX3, PTP4A1, PTP4A2,
PTP4A3, PTPN1, PTPN23, RAB11FIP5, RAB14, RAB17, RAB1A, RAB20, RAB22A, RAB31, RAB32, RAB38, RAB5A, RAB5B, RAB5C, RABEP1, RABEP2, RABGAP1L, RABGEF1, RAP1A, RAPGEF1, RASGEF1B, RHOB, RHOD, RIN3,
RND2, RNF11, RPS6KC1, RUBCN, RUSC1, SAMD9L, SIAH1, SIAH2, SLC11A2, SNX12, SNX13, SNX16, SNX17, SNX27, SNX3, SORL1, SORT1, ST8SIA2, STAMBP, STEAP2, STX6, STX7, STX8, TF, TMEM127,
TOM1, TRAK1, TRAK2, TRIM27, TRIM3, TSG101, USP10, USP8, UTS2R, UVRAG, VAMP8, VCAM1, VIPAS39, VPS16, VPS18, VPS26A, VPS26B, VPS28, VPS29, VPS33A, VPS35, VPS35L, VPS41, VPS4A, VPS4B,
WASF2, WASHC1, WASHC2A, WASHC2C, WASHC3, WASHC4, WASHC5, WDFY1, ZFYVE16, ZFYVE9
